GO term: protein localization to phagophore assembly site
Species: Bos taurus
Database: Gene Ontology annotations
Description: Any process in which a protein is transported to, or maintained at, the phagophore assembly site (PAS).
Identifier: GO:0034497
Synonyms: protein localisation to phagophore assembly site; protein localization to PAS
Parent terms: is a intracellular protein localization; part of autophagosome assembly
Aspect: biological process
Evidence codes: IBA biological aspect of ancestor; IEA electronic annotation; ISS sequence or structural similarity

Genes annotated directly (7):
- ARFIP2 (ADP ribosylation factor interacting protein 2): involved in, ISS
- ATG13 (autophagy related 13): involved in, IBA
- ATG4B (autophagy related 4B cysteine peptidase): involved in, IEA
- ATG4D (autophagy related 4D cysteine peptidase): involved in, IEA
- ATG9A (autophagy related 9A): involved in, IBA
- ATG9B (autophagy related 9B): involved in, IBA
- WIPI2 (WD repeat domain, phosphoinositide interacting 2): involved in, IEA
